# decreased protein kinase activity during meiosis II

Organism: Schizosaccharomyces pombe
Source: PomBase single-locus phenotype annotations

A molecular function phenotype in which the observed rate of a protein kinase activity is decreased during the second meiotic nuclear division.

Genes whose perturbation gives this phenotype (1):
- mes1 (protein Mes1): mes1delta (deletion, Enzyme assay data) PMID:15791259

Identifier: FYPO:0004633
Synonyms: decreased protein kinase activity during second meiotic nuclear division; reduced protein kinase activity during meiosis II
Parent terms: is a decreased protein kinase activity
